# protein autophosphorylation (GO:0046777)

Organism: Caenorhabditis elegans
Source: WormEnrichr library GO Biological Process GeneRIF Predicted zscore
Set type: genes predicted for the term from their co-expression with genes already linked to it

Genes (200):
mip-1 daf-18 Y24F12A.1 sel-5 noca-1 C27D9.1 glp-1 ptr-2 mre-11 F02E8.4 plk-1 cpar-1 nefr-1 ZK829.9 algn-12 tbp-1 jhdm-1 zif-1 egg-1 klp-16 K06B9.2 spn-4 tbx-36 oops-1 usp28
T24D1.2 puf-5 wdr-20 cbd-1 T11G6.5 znf-236 nos-1 dut-1 tric-1B.2 T01C3.3 lag-1 cyb-2.2 tres-1 hmg-20 deps-1 sqv-5 dgtr-1 nemp-1 set-9 ceh-38 mig-5 egg-3 egg-6 wdr-5.3 aap-1
tdc-1 mex-1 vab-1 num-1 cgh-1 tbc-20 usp-46 F57A10.4 meg-2 C50B6.3 K09E3.7 cyb-2.1 hcp-3 pigv-1 meg-4 morc-1 inx-22 mip-2 puf-6 sumv-1 R10E4.11 gld-3 sin-3 neg-1 usip-1
memi-1 hmp-2 picc-1 F23D12.2 F55A12.5 zyg-11 patr-1 pup-2 samp-1 ima-1 memi-2 hxk-1 hmg-12 trcs-2 mrp-4 npp-7 dnj-5 ari-1.4 ergo-1 gon-14 dcap-2 cpb-3 ent-5 gldi-3 wee-1.3
fbxa-170 wago-1 acs-13 F56C9.10 W03C9.2 C50F2.2 maph-1.2 brf-1 F31F6.3 hop-1 nasp-2 mex-6 gsox-1 meg-3 klp-15 ifet-1 mel-26 crml-1 hsr-9 sur-2 C32D5.10 hrde-1 B0238.9 icp-1 fem-3
cup-5 klp-18 aho-3 R09A8.2 ced-9 puf-3 puf-7 tol-1 age-1 F33G12.3 C04B4.2 gls-1 C49F5.6 cyk-4 tmem-39 set-14 meg-1 ced-3 rskn-1 ing-3 gyg-2 puf-10 memi-3 unc-71 mes-1
sup-17 kin-18 puf-11 oma-2 F18A1.7 nse-1 gla-3 rme-2 lat-1 F31F6.2 mes-4 F41H10.3 rcor-1 tpxl-1 ehbp-1 C50E3.5 trcs-1 pgap-1 W06B4.1 cpg-1 cnk-1 era-1 cey-2 let-526 F26G1.1
mtm-3 ima-2 jmjd-2 let-99 C06A5.3 lin-36 sun-1 F14H3.5 orc-1 unc-40 par-3 ufd-3 gln-5 D1044.6 aka-1 mex-5 maco-1 rde-3 marc-3 R04D3.3 C06A1.4 scc-1 cdc-25.1 ekl-5 kin-4
